Curated Gene Ontology annotations of one organism
Evidence codes: EXP inferred from experiment; IDA direct assay; IMP mutant phenotype; IPI physical interaction; ISS sequence or structural similarity

D-amino acid catabolic process (biological process, GO:0019478)
- dat (D-alanine aminotransferase): involved in, ISS

L-lysine biosynthetic process (biological process, GO:0009085)
- dapE (Succinyl-diaminopimelate desuccinylase): involved in, ISS

L-threonine metabolic process (biological process, GO:0006566)
- ilvA (L-threonine dehydratase biosynthetic IlvA): involved in, ISS

amino acid metabolic process (biological process, GO:0006520)
- gluD (NAD-specific glutamate dehydrogenase): involved in, ISS

cell redox homeostasis (biological process, GO:0045454)
- SA1345 (Bacilliredoxin SA1345): involved in, ISS
- SA1261 (Bacilliredoxin SA1261): involved in, ISS

cytolysis (biological process, GO:0019835)
- lytM (Glycyl-glycine endopeptidase LytM): involved in, ISS

fatty acid elongation (biological process, GO:0030497)
- fabG (3-oxoacyl-[acyl-carrier-protein] reductase FabG): involved in, ISS

glycerol metabolic process (biological process, GO:0006071)
- glpK (Glycerol kinase): involved in, ISS

obsolete D-amino acid biosynthetic process (biological process, GO:0046437)
- dat: involved in, ISS

peptidoglycan catabolic process (biological process, GO:0009253)
- isaA (Probable transglycosylase IsaA): involved in, ISS
- sceD (Probable transglycosylase SceD): involved in, ISS

peptidoglycan-based cell wall organization (biological process, GO:0031504)
- lytM: involved in, ISS

positive regulation of transcription by RNA polymerase II (biological process, GO:0045944)
- vraC (Transcriptional regulator VraC): involved in, ISS

propionate catabolic process (biological process, GO:0019543)
- acnA (Aconitate hydratase A): involved in, ISS

tricarboxylic acid cycle (biological process, GO:0006099)
- acnA: involved in, ISS

cell septum (cellular component, GO:0030428)
- lyrA (Lysostaphin resistance protein A): located in, ISS

cytoplasm (cellular component, GO:0005737)
- dnaN (Beta sliding clamp): located in, ISS
- pflB (Formate acetyltransferase): located in, ISS
- glnA (Glutamine synthetase): located in, ISS
- ahpC (Alkyl hydroperoxide reductase C): located in, ISS
- esaB (Type VII secretion system accessory factor EsaB): located in, ISS

extracellular region (cellular component, GO:0005576)
- sbi (Immunoglobulin-binding protein Sbi): located in, ISS
- ptpA (Low molecular weight protein-tyrosine-phosphatase PtpA): located in, ISS
- esxA (Type VII secretion system extracellular protein A): located in, ISS
- esxB (Type VII secretion system extracellular protein B): located in, ISS
- sspP (Staphopain A): located in, ISS
- fib (Fibrinogen-binding protein): located in, ISS
- esxC (ESAT-6 secretion system extracellular protein C): located in, ISS

membrane raft (cellular component, GO:0045121)
- floA (Flotillin-like protein FloA): located in, EXP PMID:20713508
- rny (Ribonuclease Y): located in, EXP PMID:20713508
- prsA (Foldase protein PrsA): located in, EXP PMID:20713508
- kdpA2 (Potassium-transporting ATPase potassium-binding subunit 2): located in, EXP PMID:20713508
- walK (Sensor protein kinase WalK): located in, EXP PMID:20713508
- atpB (ATP synthase subunit a): located in, EXP PMID:20713508
- atpF (ATP synthase subunit b): located in, EXP PMID:20713508
- ebpS (Elastin-binding protein EbpS): located in, EXP PMID:20713508
- kdpB1 (Potassium-transporting ATPase ATP-binding subunit 1): located in, EXP PMID:20713508
- tcaA (Membrane-associated protein TcaA): located in, EXP PMID:20713508

plasma membrane (cellular component, GO:0005886)
- esaA (Type VII secretion system accessory factor EsaA): located in, ISS
- sbi: located in, ISS
- floA: located in, EXP PMID:20713508
- rny: located in, EXP PMID:20713508
- prsA: located in, EXP PMID:20713508
- lacE (PTS system lactose-specific EIICB component): located in, ISS
- kdpA2: located in, EXP PMID:20713508
- essB (Type VII secretion system protein EssB): located in, ISS
- walK: located in, EXP PMID:20713508
- atpB: located in, EXP PMID:20713508
- essA (ESAT-6 secretion machinery protein EssA): located in, ISS
- atpF: located in, EXP PMID:20713508
- lyrA: located in, ISS
- ebpS: located in, EXP PMID:20713508
- ltaA (Proton-coupled antiporter flippase LtaA): located in, ISS
- kdpB1: located in, EXP PMID:20713508
- tcaA: located in, EXP PMID:20713508
- essC (Type VII secretion system protein EssC): located in, ISS
- SA0802 (Type II NADH:quinone oxidoreductase): located in, ISS

(S)-2-(5-amino-1-(5-phospho-D-ribosyl)imidazole-4-carboxamido) succinate lyase (fumarate-forming) activity (molecular function, GO:0070626)
- purB (Adenylosuccinate lyase): enables, ISS

2-methylisocitrate dehydratase activity (molecular function, GO:0047456)
- acnA: enables, ISS

3'-5' DNA helicase activity (molecular function, GO:0043138)
- recG (ATP-dependent DNA helicase RecG): enables, ISS

3-oxoacyl-[acyl-carrier-protein] reductase (NADPH) activity (molecular function, GO:0004316)
- fabG: enables, ISS

3-oxoacyl-[acyl-carrier-protein] synthase activity (molecular function, GO:0004315)
- fabF (3-oxoacyl-[acyl-carrier-protein] synthase 2): enables, ISS

4 iron, 4 sulfur cluster binding (molecular function, GO:0051539)
- acnA: enables, ISS

4,4'-diapophytoene desaturase (4,4'-diaponeurosporene-forming) activity (molecular function, GO:0102223)
- crtN (4,4'-diapophytoene desaturase (4,4'-diaponeurosporene-forming)): enables, ISS

ABC-type nickel transporter activity (molecular function, GO:0015413)
- nikD (Nickel import system ATP-binding protein NikD): enables, ISS
- nikE (Nickel import system ATP-binding protein NikE): enables, ISS

ADP phosphatase activity (molecular function, GO:0043262)
- SA1684 (Nucleoside triphosphate/diphosphate phosphatase): enables, EXP PMID:33955674

ATP hydrolysis activity (molecular function, GO:0016887)
- recG: enables, ISS
- SA1684: enables, EXP PMID:33955674

ATP-dependent diacylglycerol kinase activity (molecular function, GO:0004143)
- dagK (Diacylglycerol kinase): enables, ISS

D-alanine:2-oxoglutarate transaminase activity (molecular function, GO:0047810)
- dat: enables, ISS

DNA-binding transcription activator activity, RNA polymerase II-specific (molecular function, GO:0001228)
- vraC: enables, ISS

GDP phosphatase activity (molecular function, GO:0004382)
- SA1684: enables, EXP PMID:33955674

GTPase activity (molecular function, GO:0003924)
- SA1684: enables, EXP PMID:33955674

L-glutamate dehydrogenase (NAD+) activity (molecular function, GO:0004352)
- gluD: enables, ISS

N6-(1,2-dicarboxyethyl)AMP AMP-lyase (fumarate-forming) activity (molecular function, GO:0004018)
- purB: enables, ISS

NAD binding (molecular function, GO:0051287)
- gapA1 (Glyceraldehyde-3-phosphate dehydrogenase 1): enables, ISS
- gapA2 (Glyceraldehyde-3-phosphate dehydrogenase 2): enables, ISS

NADH dehydrogenase (quinone) (non-electrogenic) activity (molecular function, GO:0050136)
- SA0802: enables, ISS

NADH-dependent peroxiredoxin activity (molecular function, GO:0102039)
- ahpC: enables, ISS

NADP binding (molecular function, GO:0050661)
- fabG: enables, ISS

S-methyl-5-thioadenosine phosphorylase activity (molecular function, GO:0017061)
- pgeF (Peptidoglycan editing factor PgeF): enables, ISS

aconitate hydratase activity (molecular function, GO:0003994)
- acnA: enables, ISS

acyltransferase activity, transferring groups other than amino-acyl groups (molecular function, GO:0016747)
- SA0906 (Putative acetyltransferase SA0906): enables, ISS

adenosine deaminase activity (molecular function, GO:0004000)
- pgeF: enables, ISS

arginase activity (molecular function, GO:0004053)
- arg (Arginase): enables, ISS

carbon-nitrogen ligase activity on lipid II (molecular function, GO:0140282)
- murT (Lipid II isoglutaminyl synthase (glutamine-hydrolyzing) subunit MurT): enables, IDA PMID:22291598; enables, IMP PMID:22291598; enables, EXP PMID:30154570
- gatD (Lipid II isoglutaminyl synthase (glutamine-hydrolyzing) subunit GatD): enables, IDA PMID:22291598; enables, IMP PMID:22291598; enables, IMP PMID:30154570

dihydrolipoyllysine-residue succinyltransferase activity (molecular function, GO:0004149)
- odhB (Dihydrolipoyllysine-residue succinyltransferase component of 2-oxoglutarate dehydrogenase complex): enables, ISS

formate C-acetyltransferase activity (molecular function, GO:0008861)
- pflB: enables, ISS

glutaminase activity (molecular function, GO:0004359)
- gatD: enables, EXP PMID:22291598

glutamine synthetase activity (molecular function, GO:0004356)
- glnA: enables, ISS

glyceraldehyde-3-phosphate dehydrogenase (NAD+) (phosphorylating) activity (molecular function, GO:0004365)
- gapA1: enables, ISS
- gapA2: enables, ISS

glycerol kinase activity (molecular function, GO:0004370)
- glpK: enables, ISS

glycine-tRNA ligase activity (molecular function, GO:0004820)
- glyQS (Glycine--tRNA ligase): enables, ISS

guanine phosphoribosyltransferase activity (molecular function, GO:0052657)
- hpt (Hypoxanthine-guanine phosphoribosyltransferase): enables, ISS

hypoxanthine phosphoribosyltransferase activity (molecular function, GO:0004422)
- hpt: enables, ISS

isocitrate dehydrogenase (NADP+) activity (molecular function, GO:0004450)
- icd (Isocitrate dehydrogenase [NADP]): enables, ISS

mRNA 3'-UTR binding (molecular function, GO:0003730)
- acnA: enables, ISS

mRNA binding (molecular function, GO:0003729)
- acnA: enables, ISS

manganese ion binding (molecular function, GO:0030145)
- SA1572 (Mn(2+)-dependent dipeptidase SA1572): enables, ISS

metallodipeptidase activity (molecular function, GO:0070573)
- SA1572: enables, ISS

nucleoside diphosphate phosphatase activity (molecular function, GO:0017110)
- SA1684: enables, EXP PMID:33955674

peptidoglycan cross-bridge peptide endopeptidase activity (molecular function, GO:0061787)
- lytM: enables, ISS

phosphatidate cytidylyltransferase activity (molecular function, GO:0004605)
- cdsA (Phosphatidate cytidylyltransferase): enables, ISS

phosphoenolpyruvate-protein phosphotransferase activity (molecular function, GO:0008965)
- ptsI (Phosphoenolpyruvate-protein phosphotransferase): enables, ISS

proline:sodium symporter activity (molecular function, GO:0005298)
- putP (Sodium/proline symporter): enables, ISS

protein binding (molecular function, GO:0005515)
- sak (Staphylokinase): enables, IPI with UniProtKB:P00747 PMID:22321644

protein dimerization activity (molecular function, GO:0046983)
- glyQS: enables, ISS

protein histidine kinase activity (molecular function, GO:0004673)
- walK: enables, ISS
- lytS (Sensor histidine kinase/phosphatase LytS): enables, ISS
- vraS (Sensor protein VraS): enables, EXP PMID:21173175

protein tyrosine phosphatase activity (molecular function, GO:0004725)
- ptpA: enables, ISS

pyridoxal phosphate binding (molecular function, GO:0030170)
- dat: enables, ISS

ribonucleoside triphosphate phosphatase activity (molecular function, GO:0017111)
- SA1684: enables, EXP PMID:33955674

succinyl-diaminopimelate desuccinylase activity (molecular function, GO:0009014)
- dapE: enables, ISS

superoxide dismutase activity (molecular function, GO:0004784)
- sodA (Superoxide dismutase [Mn/Fe] 1): enables, ISS
- sodM (Superoxide dismutase [Mn/Fe] 2): enables, ISS

tRNA dihydrouridine synthase activity (molecular function, GO:0017150)
- dus (Probable tRNA-dihydrouridine synthase): enables, ISS

thiaminase activity (molecular function, GO:0050334)
- tenA (Aminopyrimidine aminohydrolase): enables, ISS

type I site-specific deoxyribonuclease activity (molecular function, GO:0009035)
- hsdR (Type I restriction enzyme SauN315I endonuclease subunit): enables, ISS

zinc ion binding (molecular function, GO:0008270)
- SA1572: NOT enables, ISS
- dapE: enables, ISS

Organism: Staphylococcus aureus subsp. aureus N315
